regulation of DNA stability
Danio rerio, Gene Ontology annotations

Any process that modulates the stability of DNA.

Identifier: GO:0097752
Parent terms: is a regulation of biological quality
Aspect: biological process
Evidence codes: IEA electronic annotation; ISS sequence or structural similarity

Genes annotated directly (1):
- ddi2 (DNA-damage inducible protein 2): involved in, ISS; IEA
